Organism: Homo sapiens
Source: CellMarker 2.0
Tissue: Undefined
Condition: Thyroid Cancer

Marker genes (6):
- ALCAM (activated leukocyte cell adhesion molecule): reported as CD166; experiment (PMID 24531915)
- ANPEP (alanyl aminopeptidase, membrane): reported as CD13; experiment (PMID 24531915)
- CD44 (CD44 molecule (IN blood group)): experiment (PMID 24531915)
- EPCAM (epithelial cell adhesion molecule): experiment (PMID 24531915)
- FUT4 (fucosyltransferase 4): reported as CD15; experiment (PMID 24531915)
- PROM1 (prominin 1): reported as CD133; experiment (PMID 24531915)

Cell type: Cancer stem-like cell, Undefined, Thyroid Cancer
Papers: Analysis of multiple markers for cancer stem-like cells in human thyroid carcinoma cell lines. Endocrine journal 2014 (PMID 24531915)
